Organism: Aspergillus nidulans FGSC A4
Source: Gene Ontology annotations
Aspect: cellular component
Evidence codes: IBA biological aspect of ancestor; IEA electronic annotation

Genes annotated directly (2):
- ANIA_01779: part of, IBA; IEA
- ANIA_03450: part of, IEA

GO term: Dbf4-dependent protein kinase complex
A heterodimeric protein complex required for the activation of DNA replication origins; comprises a catalytic subunit and a regulatory subunit (in Saccharomyces, Cdc7p and Dbf4p, respectively); complexes identified in other species generally contain proteins related to the Saccharomyces proteins.
Identifier: GO:0031431
Synonyms: DDK
Parent terms: is a nuclear protein-containing complex; is a serine/threonine protein kinase complex
